# negative regulation of meiotic nuclear division

Organism: Drosophila melanogaster
Source: Gene Ontology annotations
Aspect: biological process
Evidence codes: IBA biological aspect of ancestor; IEA electronic annotation

Any process that stops, prevents, or reduces the frequency, rate or extent of meiosis.

Genes annotated directly (1):
- Rca1 (Regulator of cyclin A1): involved in, IEA; IBA

Further genes annotated to more specific terms (3):
- Brca2 (BRCA2, DNA repair associated)
- Hus1-like (Hus1-like)
- pch2 (pachytene checkpoint 2)

Identifier: GO:0045835
Synonyms: down regulation of meiosis; down-regulation of meiosis; downregulation of meiosis; negative regulation of meiosis
Parent terms: is a negative regulation of cell cycle process; is a regulation of meiotic nuclear division; is a negative regulation of meiotic cell cycle; is a negative regulation of nuclear division
Regulates: negatively regulates meiotic nuclear division
Child terms with annotated genes: meiotic recombination checkpoint signaling (3)
